# cytidine to uridine editing

Organism: Xenopus tropicalis
Source: Gene Ontology annotations
Aspect: biological process
Evidence codes: IBA biological aspect of ancestor; IEA electronic annotation

The conversion of a cytosine residue to uridine in an RNA molecule by deamination.

Genes annotated directly (4):
- a1cf (APOBEC1 complementation factor): acts upstream of or within, IEA
- apobec2 (apolipoprotein B mRNA editing enzyme, catalytic polypeptide-like 2): involved in, IBA
- LOC116408872 (APOBEC-3A-like): involved in, IBA
- aicda (activation-induced cytidine deaminase): involved in, IBA

Identifier: GO:0016554
Parent terms: is a base conversion or substitution editing
